PMC2760069__F1
Homo sapiens, Harmonizome dataset PFOCR Pathway Figure Associations 2024

Brothers and Sisters: Molecular insights into arterial-venous heterogeneity (Pathway Figure Optical Character Recognition, )

Study: PMC2760069
Link: https://pfocr.wikipathways.org/figures/PMC2760069__F1.html
Set type: pathway
Association: protein-pathway associations extracted from figures in published literature
Measurement: association by literature curation

Genes (12):
NRP2, EPHB4, FOXC1, DAB2, NRP1, NOTCH1, FOXC2, HEY2, FLT4, HEY1, SOX18, SOX7
